Organism: Homo sapiens
Source: Harmonizome dataset GeneRIF Biological Term Annotations
Set type: biological term
Association: gene-biological term associations from literature-supported statements describing functions of genes
Measurement: association by literature curation

Genes (12):
ACE, ADIPOQ, ADRB2, AQP5, FGF23, IL6, KL, NPPA, REN, SPP1, TGFA, TGFB1

Set: raas
